Organism: Homo sapiens
Source: Harmonizome dataset GO Biological Process Annotations 2023
Set type: biological process
Association: gene-biological process associations from curated gene annotations
Measurement: association by literature curation

Genes (3):
KCNA1, KCNK4, P2RX4

Gene set: sensory perception of touch
The series of events required for an organism to receive a touch stimulus, convert it to a molecular signal, and recognize and characterize the signal. This is a neurological process. The perception of touch in animals is mediated by mechanoreceptors in the skin and mucous membranes and is the sense by which contact with objects gives evidence as to certain of their qualities. Different types of touch can be perceived (for example, light, coarse, pressure and tickling) and the stimulus may be external or internal (e.g. the feeling of a full stomach). (Gene Ontology, GO_0050975)
Link: http://amigo.geneontology.org/amigo/term/GO_0050975
